reasonable
Homo sapiens, Harmonizome dataset GeneRIF Biological Term Annotations

Set type: biological term
Association: gene-biological term associations from literature-supported statements describing functions of genes
Measurement: association by literature curation

Genes (31):
AFP, APOB, APOBEC3G, APOL1, BRCA1, CASP3, CD40, CHEK2, CRP, CTSS, CXCL8, EGFR, ERBB2, FCGR1A, FCGR1BP, GDNF, HAVCR2, HBA1, HGF, HLA-DRB1, INSIG2, LGALS3, NPPB, OPRM1, PCA3,
PTGDS, SNORD50A, SOX9, TBX21, TTR, UGT1A1
